male tail sensory ray development variant WBPhenotype:0000199
Caenorhabditis elegans, WormEnrichr library Phenotypes WormBase 2018

Set type: genes associated with a phenotype

Genes (23):
bar-1, col-34, cuti-1, dpy-11, dpy-18, dpy-22, egl-5, gcn-1, let-19, mab-21, mab-24, madd-2, mig-1, mig-14, mir-229, mir-64, mir-65, mir-66, pal-2, pek-1, pop-1, ram-2, sop-3
